Trichostatin A (TSA)
Mus musculus, miEAA, SM2miR mature

microRNAs (4):
mmu-miR-206-3p, mmu-miR-133a-3p, mmu-miR-143-3p, mmu-miR-1a-3p
